canonical Wnt signaling pathway involved in positive regulation of cardiac outflow tract cell proliferation (GO:0061324)
Mus musculus, miEAA, GO Annotations indirect mature

microRNAs (11):
mmu-miR-183-5p, mmu-miR-434-3p, mmu-miR-30e-5p, mmu-miR-690, mmu-miR-185-5p, mmu-miR-19a-3p, mmu-miR-203-5p, mmu-miR-680, mmu-miR-200a-3p, mmu-miR-9-5p, mmu-miR-324-3p
